Organism: Homo sapiens
Source: Harmonizome dataset COSMIC Cell Line Gene CNV Profiles
Set type: cell line
Association: gene-cell line associations by copy number variation of gene across cell lines
Measurement: copy number variation by microarray

High copy number (7):
CES1, PDGFRA, NSFP1, LRRC37A2, LRRC37A, NSF, ARL17A

Low copy number (9):
KIAA1217 SETMAR SUMF1 ITPR1 PSG9 PSG4 HCG4B LOC284344 CES1P1

Gene list: KP-3
Human pancreatic cancer cell line, obtained from liver metastases of pancreatic tumors. (BRENDA Tissue and Enzyme Source Ontology, BTO_0003551)
